Increased nuchal translucency
Homo sapiens, Human Phenotype Ontology gene annotations

Nuchal translucency is the sonographic appearance of subcutaneous accumulation of liquid in the back of the fetal neck in the first trimester of pregnancy (11-14 gestational weeks of pregnancy).

Identifier: HP:0010880
Parent terms: is a Edema; is a Fetal neck anomaly

Genes with this phenotype in their diseases (66):
- LBR (lamin B receptor): Greenberg dysplasia (OMIM:215140, 1/2)
- TBL2 (transducin beta like 2): Williams syndrome (ORPHA:904, occasional)
- LSM7 (LSM7 homolog, U6 small nuclear RNA and mRNA degradation associated): leukodystrophy and cerebellar atrophy (OMIM:621191, 1/1)
- SMC3 (structural maintenance of chromosomes 3): Cornelia de Lange syndrome (ORPHA:199, occasional)
- DHPS (deoxyhypusine synthase): neurodevelopmental disorder with seizures and speech and walking impairment (OMIM:618480, 2/5)
- PIGN (phosphatidylinositol glycan anchor biosynthesis class N): Multiple congenital anomalies-hypotonia-seizures syndrome (ORPHA:280633, occasional)
- DOHH (deoxyhypusine hydroxylase): neurodevelopmental disorder with microcephaly, cerebral atrophy, and visual impairment (OMIM:620066, 1/5)
- DMRT2 (doublesex and mab-3 related transcription factor 2): spondylocostal dysostosis 7 (OMIM:621523, 1/1)
- DHCR7 (7-dehydrocholesterol reductase): Smith-Lemli-Opitz syndrome (ORPHA:818, very frequent)
- FGFR3 (fibroblast growth factor receptor 3): Thanatophoric dysplasia type 2 (ORPHA:93274, frequent); Thanatophoric dysplasia type 1 (ORPHA:1860, frequent)
- ARSL (arylsulfatase L): Brachytelephalangic chondrodysplasia punctata (ORPHA:79345)
- CSGALNACT1 (chondroitin sulfate N-acetylgalactosaminyltransferase 1): skeletal dysplasia, mild, with joint laxity and advanced bone age (OMIM:618870, 1/2)
- MUSK (muscle associated receptor tyrosine kinase): fetal akinesia deformation sequence 1 (OMIM:208150, 1/6)
- VPS37D (VPS37D subunit of ESCRT-I): Williams syndrome (ORPHA:904, occasional)
- BMPER (BMP binding endothelial regulator): diaphanospondylodysostosis (OMIM:608022, 2/3)
- HNRNPK (heterogeneous nuclear ribonucleoprotein K): Neurodevelopmental disorder-craniofacial dysmorphism-cardiac defect-skeletal anomalies syndrome due to a point mutation (ORPHA:453504, frequent); Neurodevelopmental disorder-craniofacial dysmorphism-cardiac defect-skeletal anomalies syndrome due to 9q21.3 microdeletion (ORPHA:352665, frequent)
- MAU2 (MAU2 sister chromatid cohesion factor): Cornelia de Lange syndrome (ORPHA:199, occasional)
- RFC2 (replication factor C subunit 2): Williams syndrome (ORPHA:904, occasional)
- DNAJC30 (DnaJ heat shock protein family (Hsp40) member C30): Williams syndrome (ORPHA:904, occasional)
- WWOX (WW domain containing oxidoreductase): developmental and epileptic encephalopathy, 28 (OMIM:616211, 3/5)
- ANKRD11 (ankyrin repeat domain 11): KBG syndrome (OMIM:148050, 7/54)
- BUD23 (BUD23 rRNA methyltransferase and ribosome maturation factor): Williams syndrome (ORPHA:904, occasional)
- RAP1B (RAP1B, member of RAS oncogene family): thrombocytopenia 11 with multiple congenital anomalies and dysmorphic facies (OMIM:620654, 1/5)
- ATN1 (atrophin 1): congenital hypotonia, epilepsy, developmental delay, and digital anomalies (OMIM:618494, 1/8)
- LIMK1 (LIM domain kinase 1): Williams syndrome (ORPHA:904, occasional)
- BUB1B (BUB1 mitotic checkpoint serine/threonine kinase B): Mosaic variegated aneuploidy syndrome (ORPHA:1052, very frequent)
- NSD1 (nuclear receptor binding SET domain protein 1): Deletion 5q35 syndrome (ORPHA:1627, frequent)
- MED16 (mediator complex subunit 16): Guillouet-Gordon syndrome (OMIM:621220, 1/1)
- BUB3 (BUB3 mitotic checkpoint protein): Mosaic variegated aneuploidy syndrome (ORPHA:1052, very frequent)
- EPHB4 (EPH receptor B4): lymphatic malformation 7 (OMIM:617300, 2/11)
- ELN (elastin): Williams syndrome (ORPHA:904, occasional)
- FIG4 (FIG4 phosphoinositide 5-phosphatase): Yunis-Varon syndrome (ORPHA:3472, occasional)
- GPC6 (glypican 6): Autosomal recessive omodysplasia (ORPHA:93329, occasional)
- TXNDC15 (thioredoxin domain containing 15): meckel syndrome 14 (OMIM:619879, 1/1)
- TRIP11 (thyroid hormone receptor interactor 11): achondrogenesis type IA (OMIM:200600, 1/1)
- TMEM270 (transmembrane protein 270): Williams syndrome (ORPHA:904, occasional)
- HDAC8 (histone deacetylase 8): Cornelia de Lange syndrome (ORPHA:199, occasional)
- EIF4H (eukaryotic translation initiation factor 4H): Williams syndrome (ORPHA:904, occasional)
- LZTR1 (leucine zipper like post translational regulator 1): Noonan syndrome 10 (OMIM:616564, 1/3); Noonan syndrome 2 (OMIM:605275, 6/11)
- NIPBL (NIPBL cohesin loading factor): Cornelia de Lange syndrome (ORPHA:199, occasional)
- ODC1 (ornithine decarboxylase 1): Global developmental delay-alopecia-macrocephaly-facial dysmorphism-structural brain anomalies syndrome (ORPHA:544488, occasional)
- SMC1A (structural maintenance of chromosomes 1A): Cornelia de Lange syndrome (ORPHA:199, occasional)
- TRIP13 (thyroid hormone receptor interactor 13): Mosaic variegated aneuploidy syndrome (ORPHA:1052, very frequent)
- BRD4 (bromodomain containing 4): Cornelia de Lange syndrome (ORPHA:199, occasional)
- VAC14 (VAC14 component of PIKFYVE complex): Yunis-Varon syndrome (ORPHA:3472, occasional)
- BAZ1B (bromodomain adjacent to zinc finger domain 1B): Williams syndrome (ORPHA:904, occasional)
- FKBP6 (FKBP prolyl isomerase family member 6 (inactive)): Williams syndrome (ORPHA:904, occasional)
- NKX2-5 (NK2 homeobox 5): Deletion 5q35 syndrome (ORPHA:1627, frequent)
- MYL11 (myosin light chain 11): arthrogryposis, distal, type 1C (OMIM:619110, 1/10)
- BUB1 (BUB1 mitotic checkpoint serine/threonine kinase): microcephaly 30, primary, autosomal recessive (OMIM:620183, 1/2); Mosaic variegated aneuploidy syndrome (ORPHA:1052, very frequent)
- COG8 (component of oligomeric golgi complex 8): COG8-congenital disorder of glycosylation (OMIM:611182, 1/4)
- NCF1 (neutrophil cytosolic factor 1): Williams syndrome (ORPHA:904, occasional)
- GTF2IRD1 (GTF2I repeat domain containing 1): Williams syndrome (ORPHA:904, occasional)
- STAG1 (STAG1 cohesin complex component): intellectual developmental disorder, autosomal dominant 47 (OMIM:617635, 1/15)
- RAB34 (RAB34, member RAS oncogene family): orofaciodigital syndrome 20 (OMIM:620718, 1/1)
- CLIP2 (CAP-Gly domain containing linker protein 2): Williams syndrome (ORPHA:904, occasional)
- SRSF1 (serine and arginine rich splicing factor 1): neurodevelopmental disorder with dysmorphic facies and behavioral abnormalities (OMIM:620489, 1/1)
- METTL27 (methyltransferase like 27): Williams syndrome (ORPHA:904, occasional)
- RNU5B-1 (RNA, U5B small nuclear 1): neurodevelopmental disorder with seizures and joint laxity (OMIM:621302, 2/2)
- ADARB1 (adenosine deaminase RNA specific B1): neurodevelopmental disorder with hypotonia, microcephaly, and seizures (OMIM:618862, 1/4)
- RAD21 (RAD21 cohesin complex component): Cornelia de Lange syndrome (ORPHA:199, occasional)
- CEP57 (centrosomal protein 57): Mosaic variegated aneuploidy syndrome (ORPHA:1052, very frequent)
- GTF2IRD2 (GTF2I repeat domain containing 2): Williams syndrome (ORPHA:904, occasional)
- STX1A (syntaxin 1A): Williams syndrome (ORPHA:904, occasional)
- UGGT1 (UDP-glucose glycoprotein glucosyltransferase 1): Congenital disorder of glycosylation, type IICC (OMIM:621381, 1/1)
- GTF2I (general transcription factor IIi): Williams syndrome (ORPHA:904, occasional)
